Organism: Homo sapiens
Source: MSigDB 2026.2.Hs, Human Phenotype Ontology

Members (14):
- ARSG (arylsulfatase G)
- CEP78 (centrosomal protein 78)
- CLRN1 (clarin 1)
- ESRP1 (epithelial splicing regulatory protein 1)
- GPR156 (G protein-coupled receptor 156)
- HARS1 (histidyl-tRNA synthetase 1)
- KARS1 (lysyl-tRNA synthetase 1)
- MT-TS2 (mitochondrially encoded tRNA serine 2 (AGU/C))
- MYO7A (myosin VIIA)
- OTOG (otogelin)
- OTOGL (otogelin like)
- SLC9A1 (solute carrier family 9 member A1)
- USH1C (USH1 protein network component harmonin)
- WHRN (whirlin)

Gene list: HP_VESTIBULAR_HYPOREFLEXIA
Vestibular hyporeflexia. A general descriptive term that describes impaired functioning of the vestibular apparatus that leads to manifestations such as dizziness or postural imbalance [https://orcid.org/0000-0002-0736-9199, PMID:32767115]
Exact source: HP:0001756
